pigmented nodular adrenocortical disease, primary, 1
Homo sapiens, GenCC gene-disease validity submissions

Identifier: MONDO:0012509

Genes (1):
- PRKAR1A (protein kinase cAMP-dependent type I regulatory subunit alpha): moderate (autosomal dominant, Ambry Genetics); strong (autosomal dominant, Genomics England PanelApp) PMID:12213893; strong (autosomal dominant, PanelApp Australia) PMID:10973256 PMID:11115848
